oxidative RNA demethylation
Dictyostelium discoideum, Gene Ontology annotations

The removal of the methyl group from one or more nucleotides within an RNA molecule involving oxidation (i.e. electron loss) of one or more atoms.

Identifier: GO:0035513
Parent terms: is a RNA modification; is a oxidative demethylation
Aspect: biological process
Evidence codes: IBA biological aspect of ancestor

Genes annotated directly (1):
- alkB (alkylated DNA repair protein): involved in, IBA
